Organism: Homo sapiens
Source: Enrichr library Virus-Host PPI P-HIPSTer 2020
Set type: human proteins that interact, or are predicted to interact, with a virus or viral protein
Resource: http://phipster.org/

Genes (26):
SELP C4BPA CD55 NECTIN3 CSMD1 JAM2 MXRA5 SLAMF8 VSIG4 TRB NECTIN4 BTNL9 BTNL8 CD46 CD96 TIGIT CFH SLAMF1 CD2 NCR3LG1 JAML SVEP1 BCAN CD80 CD48
HAPLN4

Set: Measles virus strain Edmonston-Zagreb hemagglutinin (gene: H)
